GO term: spermatogenesis
Species: Canis lupus familiaris
Database: Gene Ontology annotations
Description: The developmental process by which male germ line stem cells self renew or give rise to successive cell types resulting in the development of a spermatozoa.
Identifier: GO:0007283
Synonyms: generation of spermatozoa
Parent terms: is a developmental process involved in reproduction; is a male gamete generation
Child terms with annotated genes: male germ-line stem cell asymmetric division (2); spermatocyte division (1); spermatid differentiation (124); spermatid cytoplasm removal during spermiation of flagellated sperm (1)
Aspect: biological process
Evidence codes: IBA biological aspect of ancestor; IEA electronic annotation; ISS sequence or structural similarity

Genes annotated directly (7):
- GJA1 (gap junction protein alpha 1): involved in, IEA; ISS
- HORMAD1 (HORMA domain containing 1): involved in, IEA; ISS
- KIT (KIT proto-oncogene, receptor tyrosine kinase): involved in, ISS; IEA
- SOX9 (SRY-box transcription factor 9): involved in, ISS
- TDRD7 (tudor domain containing 7): involved in, IBA; IEA; ISS
- TRIP13 (thyroid hormone receptor interactor 13): involved in, ISS; IEA
- ZDHHC5 (zDHHC palmitoyltransferase 5): involved in, ISS; IEA

Genes annotated directly: involved in, IBA (18):
- A0A8I3Q1L2
- TTLL3 (tubulin tyrosine ligase like 3)
- TTLL8 (tubulin tyrosine ligase like 8)
- PAFAH1B2 (platelet activating factor acetylhydrolase 1b catalytic subunit 2)
- NICOL1 (NELL2 interacting cell ontogeny regulator 1)
- DAZAP1 (DAZ associated protein 1)
- BTBD18 (BTB domain containing 18)
- IFT25 (intraflagellar transport 25)
- PIWIL4 (piwi like RNA-mediated gene silencing 4)
- LOC486307 (piwi-like protein 1)
- LOC106558419 (60S ribosomal protein L39-like)
- LRGUK (leucine rich repeats and guanylate kinase domain containing)
- LOC119870509 (60S ribosomal protein L39-like)
- AR (androgen receptor)
- LOC119873878 (60S ribosomal protein L39-like)
- CCDC28A (coiled-coil domain containing 28A)
- PIWIL1 (piwi like RNA-mediated gene silencing 1)
- PAFAH1B3 (platelet activating factor acetylhydrolase 1b catalytic subunit 3)

Genes annotated directly: involved in, IEA (91):
A0A8I3NQQ8 AKAP4 ALKBH5 ARRDC5 ASZ1 BAG6 C3orf62 CABS1 CCER1 CDYL CFAP54 CFAP65 CFAP91 CFAP97 CLOCK CNBD2 CRTAP CUL4A DHX36 DMC1 DRC7 DZIP1 EFCAB9 FBXO47 FOXA3
FOXJ2 FOXJ3 GK2 HERC4 HERPUD2 HOATZ HSF5 HSPA2 IFT20 IFT27 IFT81 IHO1 ING2 JAG2 KATNAL1 KRT9 LGR4 LOC119863904 LOC119881789 LRRC46 LRRC8A MAEL MEA1 MEIOC MEIOSIN
METTL14 MNS1 MOV10L1 MYCBPAP NLRP14 NPR2 PLN PMFBP1 PNLDC1 RACGAP1 RBM46 RGS2 RSBN1 SLC19A2 SLC25A31 SOHLH1 SOHLH2 SPAG17 SPATA16 SPATA20 SPATA46 SPATA6L SPPL2C STK33 SUN5
SYCE3 TBC1D21 TCFL5 TDRD9 TDRP TMEM119 TMEM203 TMPRSS12 TNP1 TSSK3 TUBA8 TXNDC8 XRN2 YY1 ZCWPW1 ZNF628

Genes annotated directly: involved in, IBA; IEA (19):
TDRD1, MEI4, FKBP6, SHCBP1L, STRA8, IFTAP, TDRKH, BRDT, SPATA25, SASS6, SPATC1L, CATSPER1, C14orf39, PIWIL2, SPMIP7, A0A8I3SB09, SPMAP2, TDRD6, RPL10L

Genes annotated directly: involved in, IEA; IBA (4):
A0A8I3NCN0, M1AP, SPATA6, TNP2

Further genes annotated to more specific terms (96):
- CHD5 (chromodomain helicase DNA binding protein 5)
- CATSPERE (catsper channel auxiliary subunit epsilon)
- MEIG1 (meiosis/spermiogenesis associated 1)
- FNDC3A (fibronectin type III domain containing 3A)
- RHBDD1 (rhomboid domain containing 1)
- ZPBP (zona pellucida binding protein)
- CFAP61 (cilia and flagella associated protein 61)
- DRC9 (dynein regulatory complex subunit 9)
- ROPN1 (rhophilin associated tail protein 1)
- CFAP47 (cilia and flagella associated protein 47)
- SPAG6 (sperm associated antigen 6)
- CFAP44 (cilia and flagella associated protein 44)
- SEC23IP (SEC23 interacting protein)
- IQCF1 (IQ motif containing F1)
- SPACA1 (sperm acrosome associated 1)
- IQCN (IQ motif containing N)
- GARIN1A (golgi associated RAB2 interactor 1A)
- ELSPBP1 (epididymal sperm binding protein 1)
- CHN2 (chimerin 2)
- RFX2 (regulatory factor X2)
- DNAH7 (dynein axonemal heavy chain 7)
- DPY19L2 (dpy-19 like 2)
- RSPH1 (radial spoke head component 1)
- LOC102152531 (synaptonemal complex protein 3-like)
- TTC12 (tetratricopeptide repeat domain 12)
- CATSPER2 (cation channel sperm associated 2)
- TUBG1 (tubulin, gamma 1)
- ZMYND12 (zinc finger MYND-type containing 12)
- PYGO1 (pygopus family PHD finger 1)
- TCAIM (T cell activation inhibitor, mitochondrial)
- ACRBP (acrosin binding protein)
- CEP57 (centrosomal protein 57)
- TDRD5 (tudor domain containing 5)
- A0A8I3RSS6
- CCDC146 (coiled-coil domain containing 146)
- TSSK6 (testis specific serine kinase 6)
- GALNTL5 (polypeptide N-acetylgalactosaminyltransferase like 5)
- VPS54 (VPS54 subunit of GARP complex)
- LOC119878901 (synaptonemal complex protein 3-like)
- CCDC181 (coiled-coil domain containing 181)
- SPEM1 (spermatid maturation 1)
- AGFG1 (ArfGAP with FG repeats 1)
- CABYR (calcium binding tyrosine phosphorylation regulated)
- CEP131 (centrosomal protein 131)
- SEPTIN12 (septin 12)
- BBOF1 (basal body orientation factor 1)
- CFAP20 (cilia and flagella associated protein 20)
- ACTL7A (actin like 7A)
- CFTR (CF transmembrane conductance regulator)
- DDX25 (DEAD-box helicase 25)
- ZPBP2 (zona pellucida binding protein 2)
- TPGS1 (tubulin polyglutamylase complex subunit 1)
- CCDC62 (coiled-coil domain containing 62)
- A0A8I3PT12
- ARMC12 (armadillo repeat containing 12)
- TSSK2 (testis specific serine kinase 2)
- CATSPER4 (cation channel sperm associated 4)
- CATSPERZ (catsper channel auxiliary subunit zeta)
- NECTIN2 (nectin cell adhesion molecule 2)
- DNAH1 (dynein axonemal heavy chain 1)
- TMEM232 (transmembrane protein 232)
- NME5 (NME/NM23 family member 5)
- ARMC2 (armadillo repeat containing 2)
- TTC21A (tetratricopeptide repeat domain 21A)
- PVR (PVR cell adhesion molecule)
- PYGO2 (pygopus family PHD finger 2)
- PRM2 (protamine 2)
- ACTL9 (actin like 9)
- TSSK4 (testis specific serine kinase 4)
- DNAH12 (dynein axonemal heavy chain 12)
- SPEF2 (sperm flagellar 2)
- SOX30 (SRY-box transcription factor 30)
- FNDC8 (fibronectin type III domain containing 8)
- CCDC136 (coiled-coil domain containing 136)
- CCDC42 (coiled-coil domain containing 42)
- AGFG2 (ArfGAP with FG repeats 2)
- PLD6 (phospholipase D family member 6)
- CFAP206 (cilia and flagella associated protein 206)
- ABHD2 (abhydrolase domain containing 2, acylglycerol lipase)
- PDCL2 (phosducin like 2)
- CFAP97D1 (CFAP97 domain containing 1)
- LOC111097660 (ribosome biogenesis protein NSA2 homolog)
- YIF1B (Yip1 interacting factor homolog B, membrane trafficking protein)
- ADGRG2 (adhesion G protein-coupled receptor G2)
- DNAH3 (dynein axonemal heavy chain 3)
- CATSPER3 (cation channel sperm associated 3)
- TSSK1 (testis specific serine kinase 1)
- CATSPERB (cation channel sperm associated auxiliary subunit beta)
- CCR6 (C-C motif chemokine receptor 6)
- PRKACA (protein kinase cAMP-activated catalytic subunit alpha)
- CFAP157 (cilia and flagella associated protein 157)
- TTLL5 (tubulin tyrosine ligase like 5)
- LOC486445 (RIMS-binding protein 3A-like)
- SLC9A8 (solute carrier family 9 member A8)
- CFAP43 (cilia and flagella associated protein 43)
- PCSK4 (proprotein convertase subtilisin/kexin type 4)
